Organism: Homo sapiens
Source: miEAA, NPInter mature

microRNAs (1):
hsa-miR-125a-3p

microRNA set: NEDD9
